SHORT STATURE AND ADVANCED BONE AGE, WITH OR WITHOUT EARLY-ONSET OSTEOARTHRITIS AND/OR OSTEOCHONDRITIS DISSECANS
Homo sapiens, Rat Genome Database disease ontology annotations

Identifier: DOID:9001680
Synonyms: Familial Osteochondritis Dissecans; OD; SHORT STATURE AND ADVANCED BONE AGE; SSOAOD
Parent terms: is a osteoarthritis; is a osteochondritis dissecans; is a Growth Disorders
Evidence codes: IAGP association of genotype and phenotype

Genes annotated directly (1):
- ACAN (aggrecan): IAGP from ClinVar; IAGP from OMIM; IAGP from ClinVar PMID:16080123; 4 more
